Organism: Homo sapiens
Source: Harmonizome dataset HPA Cell Line Gene Expression Profiles
Set type: cell line
Association: gene-cell line associations by differential expression of gene across cell lines
Measurement: gene expression by RNA-seq

High expression (1222):
TRIM50, TMED6, SCFD1, APOM, SSUH2, GPAM, SERPINC1, SNORC, ASGR1, ADH6, CPB2, ASPSCR1, SERPINF2, FTCD, HECTD1, GLUD2, GLUD1, HLF, CRLF1, MASP2, KLB, AMBP, ETFB, TF, PROC,
CDR2, EML4, RNASE4, CRLS1, ACADSB, SNX5, TMEM135, HPD, EIF2B4, SERPINA1, NEDD8, MAT1A, AOC3, HGFAC, SRP54, ITIH3, TFB1M, PCYT2, DHRS1, NGDN, SERPINA3, ALB, ZFAND2A, ANG, GMPR2,
FBXO31, NOTUM, STRN3, FGG, PAH, ITIH2, PECR, AFMID, VPS54, F2, ABCG5, OXA1L, SSC4D, APOF, RPS6KA3, APOA1, SLC5A11, AHSG, HYAL1, IL17RB, SLC39A7, MST1, PHETA1, APOB, AQP11,
PTP4A1, PRPSAP1, PSMB5, SERPINA5, SEC31A, HEXIM2, GK, SLC13A5, EMC9, METTL22, FMO5, AMT, MBOAT4, COG3, NAGPA, ZCCHC2, CCDC183, SEC23A, PSME4, FAM177A1, C14orf119, SULT1A2, ERCC6-PGBD3, ZNRF3, TTC38,
SULT1A4, PFKFB1, ELP1, XYLB, NPIPB4, GSTA1, PROZ, AKR1C1, GMDS, FDXR, F10, FZD4, SEMA4G, CCR6, DQX1, KCNJ10, ALG14, ABCC6, THAP4, GORASP2, ORM1, SLC6A4, HNRNPA3, ATIC, SULT1A3,
TYMSOS, COA5, TRIM74, HSPE1, RBP4, MAOB, DAD1, MPHOSPH10, RAB1A, HPX, CYP27A1, TNNC2, DCAF11, PEBP1, AGT, CDHR2, VWCE, PAQR8, C3, HNRNPCL1, MRAP, IDH1, MRPL50, EPO, AIFM2,
ACP1, RNF31, FGL1, SERPINF1, NKD1, TAT, TTLL4, GIPC2, CRYZ, SOAT2, PCBP1, UCKL1, PEX10, PET117, DUSP9, ACY1, APOC1, IFNGR1, AK4, NDUFAF5, ZNF517, ENPP3, NPIPB5, SLC39A5, DNAJA2,
METTL8, A1CF, CTAGE1, SLC67A2, HPR, SAT1, NPIPB3, NUBPL, GATB, PSMF1, KHK, IGFALS, MBNL3, DMGDH, DDRGK1, FGB, MATN3, ABCB6, ZNF385C, MRPL52, SULT1A1, RABGGTA, MAP4K4, RPS15A, RFNG,
SDR39U1, HGD, TCEA3, PCGF5, CARHSP1, HNF1A, ZNG1F, UGT1A3, SLC35D2, PEG3, MTTP, AMDHD1, EIF3C, SERGEF, HSPD1, NDUFA10, SLC2A4, CNPY2, NMT1, SP5, ANO7, TRAPPC12, SLC39A4, NEU4, C5,
RPS27A, CYP3A7, FBXO2, CPPED1, CST3, CFI, H4C12, AIG1, SERPIND1, RAB5IF, LYRM1, ALDH1B1, GLYCTK, TMEM37, SHBG, ALDH4A1, A2M, ABCC2, HNF4A, AKR1C2, DCBLD1, COA3, DECR2, VSIG10L, DGAT1,
SLC7A9, FTL, F5, GAMT, CHD1L, CATSPERE, INHBC, VIL1, LYZ, CES1, TOMM5, NPC1L1, MKKS, PSMA6, ANGPTL1, BEST4, TMCC1, AXIN2, GLTPD2, RBCK1, WDR59, RAB11FIP3, ACOT1, THPO, ROMO1,
AKR1B10, SNRPG, NR5A1, RHOBTB1, ZNF563, POLR3E, ITPR2, ACAT2, EHBP1, FGA, INSIG2, H4C11, PRORP, DIO1, CYP2W1, MTSS2, EARS2, PIPOX, TMPRSS6, UGDH, ITPKA, HP, ARHGEF3, SRXN1, ADH5,
EPOP, ABAT, SPTSSA, MFF, CFDP1, PLLP, NEU1, PLEKHB1, MMD, AKIRIN2, CHRD, UQCRC2, IPO4, TMEM230, AGFG2, AUH, RBP5, AGMAT, CCDC57, FXN, QDPR, PRPF6, MUSTN1, PUS10, SPOCK2,
LGALS2, SERPINA6, ANXA4, SFXN5, SGK2, ALDH1A1, FUT6, CX3CL1, MIA2, NHSL1, CD7, C4B, C4A, ACTA1, C2, MYOM3, HEATR5A, KCTD14, ORM2, APOE, ARFGAP1, DEXI, VSNL1, KLC4, SLC39A14,
HSPA4, RABEPK, ATF2, LCAT, GAL3ST2, MGME1, DTD2, NPM2, PEG10, DCXR, RGN, SELENOP, BRMS1L, SLC2A9, CYB5A, ACAA1, PTGR1, USP41P, COL9A3, CPLX2, VTN, C8G, PALB2, PABPN1, EFCAB12,
CYP19A1, WDR12, S100A1, DPEP1, APOC2, TMEM150A, FN1, EIF6, CDRT4, SPP1, PPIL3, PANK2, NINJ1, RARRES2, GPD1, CRYL1, RNF43, STAU1, OIT3, FN3K, CYGB, TRIAP1, CRNKL1, DYNLRB1, TLDC2,
BHMT2, SLC5A9, TMEM106A, ENTPD5, EIF3CL, SLC26A1, CEACAM1, NAALADL1, IHH, GCFC2, RPL26, GPX2, SPMIP6, SLC35F5, PNKD, PSPH, FAM8A1, NUBP1, GSR, LEAP2, COQ7, SLC13A3, AHCY, SMPD4, PROX1,
MIXL1, TMEM52, OST4, SEC13, CHADL, GPC3, NPIPB11, HRC, TMEM186, GPT2, UQCR10, FITM1, SEMA6B, MAMSTR, ACSL4, ABHD4, EDA, TMEM91, GNMT, CHKA, PFDN4, NDUFS5, METTL3, RASGRF2, NTAN1,
FKBP1B, NR1I2, SEPHS2, SLC30A3, AP4S1, NOMO3, MERTK, CP, SLC22A3, TTR, FGFR4, RPS7, ACTA2, SLC51B, ISM2, GMPPA, MBIP, RPS18, RELN, BMP4, ZNF189, MYO18A, CYP4F2, PTRH2, GAS2,
NEDD4L, GEMIN2, NDUFAB1, DHRS2, HIBADH, PPP4C, FASTKD5, KPNA3, ACSF2, FXYD2, ADI1, CYP4F3, PC, FAM3B, UNC50, VSIG2, ARSB, RNF123, GUCD1, KANK1, MCEE, AMN, TRIM73, TAS1R1, HABP4,
IGF2, ATP6V0E2, OAF, MYH7B, DHRS11, MPZ, PDPK1, MRPS23, BAAT, AKAP1, GCNT3, AZGP1, CENPS-CORT, SLC22A31, CDK5RAP1, FASN, ATP5F1C, MRPL19, GCLC, HOGA1, NEK3, USP7, PRDX3, GDPD3, TUBB1,
MRPL18, MYO1A, MRPS26, SLC5A2, APOA2, GPER1, STX18, EAPP, PCNA, GGT5, TANK, HDLBP, PRDX1, MRPL27, TIMM23, MAIP1, ACOT2, MPST, TBCB, EPHX1, DCDC2, FZD5, COPS9, NCOA4, MRPL46,
ZNF749, TOM1, ATF7IP2, DHRS4-AS1, PLIN1, SLC29A3, UBC, OSGIN1, MLXIPL, ISM1, NANP, UGT2B7, CIDEB, NUDT5, ROCK2, RALGAPA1, TPH1, PDZK1, CPNE1, TMEM59L, IGSF1, AKR1C3, APOH, TKFC, BOLA2B,
GTF3C6, SLC44A4, B3GNT1, ALDH18A1, MVD, WFS1, ASGR2, BOLA3, HNMT, AGFG1, CILK1, PARN, SPTBN1, TSLIG1, RNF5, HHIPL2, CHDH, SMIM1, LITAF, GPT, C4BPB, TMEM101, CLDN2, NFS1, FUCA2,
ASF1A, SUSD2, SESN1, MRPL45, RBM39, ZNF343, PHAF1, CCNYL1, PANX2, FKBP1A, TRIM71, USP27X, ZGPAT, GATA4, SLC25A1, HSD17B2, RPL29, IGFBP1, MRPL14, PNN, NDRG2, SLC23A2, DGAT2, EIPR1, PCK2,
HPN, TRIM27, DPP4, PDE11A, GSPT1, RAPSN, ACSS3, SESTD1, LZTS3, DYNLL1, FOXP4, RAB42, CHMP4A, C1orf115, CYP21A2, STRADB, SPINK1, ERICH6B, CES2, CDC34, UBD, CDIP1, COX11, TNFRSF19, SEPTIN4,
GPR35, DDC, SLC2A1, DPY30, CHPF, ZNF799, RPS27L, IMMP1L, FBXO22, PACSIN2, MAN1A1, MINPP1, SLC23A1, VDAC1, ALDH3A2, TMEM190, NDUFC2, NFU1, TTC21B, PIGZ, SLC26A9, MOSMO, EIF5B, RHOB, SLC4A11,
POLRMT, PDE6C, CYP4F11, POR, CDH15, RAB10, COA6, RNF149, COL27A1, GSTT1, STK25, PCGF2, ALG1, ATP2A1, ACOX2, RPL37A, ABTB2, CHPT1, PDE6G, MRS2, SLC2A8, ABCC10, NBEAL1, PEX13, PIK3R2,
CMC1, CCNP, PDHX, DIDO1, LAMC3, OSTC, ANKRD65, CLDN11, NECAB3, SSR1, COASY, ARG2, EHHADH, EFNA2, TXNL4A, VKORC1, SRP19, NBAS, GJB1, CHURC1-FNTB, CPE, PKP4, NINL, CEP43, PRF1,
MZT2A, SLC12A5, PGPEP1, PIGL, CAVIN2, BATF2, DYNC1H1, BAG2, SELENOI, PLK1, KRT23, SLC6A12, DCTN5, EBPL, SARDH, DEF8, NOP9, LBX2, RETSAT, CACNA2D4, NQO1, MRPS5, CYP3A5, AK3, SLC2A2,
ABCC11, IMMT, C2orf72, IFT52, NANS, PDIA2, USP31, POLR2F, GTF3C1, GSTO1, SUPT4H1, RSPRY1, FUOM, CPN2, PSMB1, SLC47A1, SOD2, ARL5B, HAAO, FOXA3, NFE2L2, CEMIP2, ALDH1L1, NRL, TMEM177,
HKDC1, PREB, ARHGAP18, NEURL2, CIMIP2B, DPH3, SMCO4, SPHK1, MTRNR2L12, CEP131, CDC14B, CCNG1, ACAD11, TUBG1, TBC1D22A, PDSS2, VARS2, LCMT1, DMAC1, NDUFAF7, RARS2, CTDSPL, CNNM2, ZC3H15, AURKA,
COG7, PDCL3, CCL20, ATG16L1, FARP1, NDUFAF8, HSP90AB1, TTC31, SOX12, MTERF4, CRYGS, MRPL40, PHKB, CHCHD5, AIFM3, GFER, ALDH7A1, CRIPAK, SLC16A13, CLDND2, RWDD2A, BHMT, CLDN6, PYCR1, FABP1,
ELOC, DCDC1, SLC16A11, ADRM1, DHX38, S100P, SMIM24, MIMS2, SLC25A3, PGM3, GSAP, RGS12, ABCD3, TSPAN7, TRPC4AP, GCAT, POLR2I, SMYD5, CACNB4, GDPD5, SAT2, INPP5A, ANKRD17, ERN2, PRMT5,
CYB5B, PDLIM1, MGST2, MALSU1, SUPT3H, RRAGA, ABCB4, ATP5MC3, SERF2, PLD1, SEMA3G, CYP4F12, ZNG1E, LMAN2L, TMEM256, ARHGAP5, ANKRD39, ZSWIM5, PDF, ZNF114, ESF1, ZNF44, ARHGEF10L, IL22RA1, GGCX,
NFIL3, MYORG, COX5B, ATAD3C, TINF2, ANXA9, BOLA2, SYNE4, NFXL1, RPA3, USB1, ZNF133, TNNC1, TJP2, VAPA, PSMB3, TMEM18, TBC1D8, EMILIN1, H4C3, ACIN1, PHYHIPL, MSRB1, CNOT11, FAM20A,
TXNRD3, DNAH17, ARSI, ATP5ME, STARD10, WDFY1, SMOX, PHB1, TACO1, ABCB1, PCBD1, SLC2A14, CYP24A1, DGUOK, ORMDL3, ANKRD1, PTCHD4, CPED1, VDAC2, TRMT11, TMEM14B, COMMD1, PTGDR2, SLC11A1, FAM169A,
UGT1A1, MTRNR2L9, MXRA8, GCHFR, C16orf89, IL32, UBE2F, CFL2, MRPL2, SLC25A33, DNAJB1, CHEK2, COQ8A, RBBP9, LGR5, RNPEPL1, PSMD4, GPX4, SIAH2, TM9SF1, CUL3, ALDH8A1, GLDC, METAP1D, ERRFI1,
VCP, COBLL1, SPRN, CA13, CCDC144NL, HIGD1A, KANK4, JAG1, MOV10, MAOA, ALDH2, CIDEC, HS2ST1, GFPT1, NUP88, VPS25, ARG1, IDH3B, WRNIP1, CTNNBL1, CD36, PPIF, MDM2, HSPA12B, GDF15,
KLK6, BAG6, TSGA10, ECI2, HNRNPLL, HSDL2, POLR2E, SCLY, NOB1, HSPA5, SLIRP, CSNK2B, SUGCT, PPP2R3C, PPARA, C1S, TENT4B, ATP7B, GEMIN6, IWS1, BAIAP2L2, ARID3A, AOX1, KIAA2013, GALM,
SLC5A6, HLA-G, OXER1, DCUN1D3, TMEM74B, MYRF, SRC, C9orf152, KDELR1, TALDO1, ADAMTSL2, ENTPD6, HAMP, NME1, CCDC152, ASL, RNF181, RTKN, NR1H3, PCCA, ARHGAP12, LARP1B, RPS21, STK36, AGAP4,
MPHOSPH6, GPX3, SANBR, PSMD1, CASKIN1, PPP1R21, EIF2AK4, USP34, EXOC3L4, FBXL22, ZMYND8, ALMS1, CREB3L3, TIPE3, TASP1, ARHGEF28, FCGRT, RNF208, TRAPPC2L, COLGALT2, FKBP1C, SLC34A3, PIGU, P4HB, ATAT1,
ERAS, RSPO1, UGT1A10, NPIPB8, SLC25A30, TRAPPC6B, FABP3, REEP6, EPB41L5, ATP5MK, CLSTN3, NOL7, RHBG, TAB3, UXS1, TRMT112, ITIH5, CIAO2B, COL9A2, TOLLIP, UNC5CL, GTF2E2, ARSL, MADCAM1, EIF4A3,
MTFR1, ERBB3, ESPN, PPP1R16A, DHX57, PHOSPHO2, TYW3, MTIF2, SLC26A6, GLS2, PSME2, ZFHX3, GTPBP6, TTC14, RAB5C, RRBP1, ACTR5, ALDOA, TYW5, TMEM45B, IL34, DIS3L2, BLVRA, UBE2V1, TIPE1,
SNTB1, HS6ST1, ECHS1, TGFBR3, FLVCR2, POTEM, VNN1, MMP15, TDP2, TCP10L, HSPA1B, IQGAP2, RBP1, MRPL22, NEDD9, SEPTIN9, AGAP9, NR6A1, TMEM181, ID2, NPIPA1, HSD3B7, CAMKMT, TTC39B, SPATA2,
CCDC170, CFAP74, PIP5K1B, ALX3, LRRC20, MZT2B, PHLPP1, POLE4, NOP10, ABCA1, GCNT2, PLCXD2, ID1, RRP36, IST1, ASB1, TM7SF2, PGAP6, PCSK6, ACAT1, KYNU, CAMK2N1, CRIP3, SPON2, CCDC43,
GSS, AEN, RAB11FIP4, MTG1, UROD, PRKAB2, RMDN1, NOL4L, FAM186A, STAM, HSD17B7, ETV4, TMEM198, AP1M2, ATP5PD, FAHD1, FNDC4, C1QBP, TRAPPC5, F7, CEMIP, CERS4, SPDYA, LRPPRC, SLA2,
HADHB, FREM1, ROBO1, TMEM214, MAP7D2, PTPMT1, XRN2, PPARGC1A, FGFR3, ZNF444, SOD1, HNRNPA1L2, SHF, MDN1, GSTA2, STK35, PRKAB1, SDF2L1, UQCC2, SLCO2B1, AGPS, SOCS1, IMP4, ANXA11, TFPI,
LSM7, TAF4, ATG101, ARHGAP17, NDUFV2, SLC38A2, RBM19, VAT1, RPL27, ORC3, PON2, MTSS1, RNF128, PRKCZ, PIWIL2, ACE2, EIF3L, UQCC1, FUS, RPS15, MSLN, STOML2

Low expression (1570):
GOLGA8R GOLGA8O ADCY5 SIPA1L2 IFT43 RAB27B TRIM9 FERMT3 SYNPO2 RBM23 KHDC1 SLC45A4 XK APBB3 DOCK10 H4C9 ADAM8 PCNX2 DDX60 PREX1 TRERF1 MBOAT2 FUZ CSPG5 ARL10
RAPGEF4 GABPB2 ITPKB CD81 LY6G5C WAS DGKH SPAG8 DCHS1 CCDC71L PRDM1 THSD4 UBE2NL PTGS1 INSIG1 MDFIC OSBPL5 TIAM1 IQCH NIBAN1 EMC10 MUC1 SEPTIN3 IL4I1 SRI
IFT27 CCDC13 TRIM68 FAR1 CKLF-CMTM1 PPIL6 GPR180 SSBP2 SLC9A3 NAV1 MGLL SLC35A4 INTS6L TREX2 ADD2 RHCE BTBD6 ZNF862 C1orf21 MSL3 CDC42EP3 NSD1 SETD7 CCDC136 ATF7IP
MAP7D3 POLD3 CDC42SE1 ARHGEF9 CDK10 BRME1 BCAT2 MYO9A RNF39 UCP3 AMH RBM22 CENPL TRAF3IP3 ATP11B HECA ZNF438 RPS6KA5 SEPTIN7 ANKRD23 GSTP1 PHF20L1 ZNF324B GPATCH2L TIGD7
KRIT1 TRIP6 C1orf74 ZC3H6 KCND1 VPS35L PPIE CD82 ARHGEF2 PCYOX1L EEIG2 SP1 PVRIG KCNAB3 CFAP70 CEP97 CALHM2 SCYL3 DPP7 ZNF75A CHRNA10 F8 JMJD8 PRDM2 GANAB
ZFX H2BC12 C21orf58 EFL1 ZNF22 VAMP4 ADCY3 ING3 RUBCN BCDIN3D TMEM109 AAGAB LMBRD2 PPP1R10 C2orf81 THAP5 ARHGAP19-SLIT1 ATL3 ADAR GLT8D2 NEMP1 CCNE2 C1orf216 CEP128 MFSD2A
SNAPIN PFKM WDR44 ZNF367 RAD18 LRRC14 VPS50 ATG4A LARS1 NR2C2 TIPRL PPP1R3F USF1 WDR76 GON4L WIPF1 MZF1 INTS5 SAMD9 SLC12A2 CFP GOLGA8Q ZSCAN5C TP53I11 COL6A2
RNASE10 PXMP4 HDHD5 RGS16 SPACDR TMCC3 CAV2 CARNS1 AGPAT4 GRIK5 WNT5B TCF4 GALC SAXO2 NPL CFAP58 RETREG1 MMP25 PTK6 BACH2 PTGER4 LMO2 KATNAL2 CPT1C CCDC62
CCNB3 GPR156 HPDL H2AC11 SCG2 FAM167A TNFRSF13C TRPS1 SLFN11 SLFN13 CAMK4 HRH1 TM6SF1 C1orf162 RPL39L TLCD3B SEMA3A CREB3L1 PILRA SHROOM3 LDB3 CCER2 TMOD4 CXorf38 IFIT2
RELT BAG5 ZC3H11A GABBR1 H3C14 RNASEL UBN1 STK17B PIK3R3 IFT57 DRP2 VIM YY1AP1 ISG20L2 H3C15 ADAT1 NVL MAP7D1 PIK3CA MTMR6 INPP4B EMD H2BC18 GATAD2B PRELID3B
PFKFB3 TENT5C TREX1 SOCS4 SATB1 ARL8A BCL2L13 SMC4 FSIP1 RSF1 NRIP2 ICE1 CACNB3 SRPK2 CUEDC2 NUFIP2 B3GNT5 MECP2 DNAJC14 PURB KAT2B HMGXB4 ASB14 CPT2 FAM13B
SCD5 POLR2M DHX36 CEP19 SYNGAP1 HIVEP3 PPFIA4 MAP3K12 PI4KB EXOC1 ARB2A PPP1R3B TMEM154 NCDN ETV3 ETFBKMT PPP1R15B PRAF2 DYNC2I1 IER5 KDM5A SLTM UBE2S UBE2A POLM
HK1 RLIM CHST2 GOLGA8T GOLGA8M GOLGA8K GOLGA8J FBXO15 EPB41L3 DENND2D CITED1 CSF1R RTL5 ZNF595 LMOD1 PCDHGA2 AFAP1L2 CXCR6 EFCAB5 CERKL ATP2C2 CLIC2 GAB3 KCNK1 SPTBN4
PCDHGB6 ARMCX4 CHRM3 CARD11 ZNF736 TTC34 TMSB15B NTNG2 ALG1L1P PLAAT4 GRM2 ETV1 RNF135 GNG11 PHEX SUSD5 SFMBT2 USP51 CYP1B1 RGL4 FAM221A ARMH1 ELMO1 PTX3 SLC46A3
UCN PARP6 NCALD ZMAT1 PCDHGA10 CD47 HAPLN3 EID1 SLC9A9 GUCY1A2 AR SHC4 LTK RTL8B IMPG2 FCMR STX11 TSTD1 PDE4B GCC1 SCPEP1 CSTF2T SH3BP5 TMED7-TICAM2 LYRM7
GCOM1 KRCC1 LYG1 SKOR1 MTBP RBM18 DOP1B GPD2 GP1BA LTBP4 LIG4 SPDYE1 USP20 PEX7 ANKRD44 YKT6 SLC25A34 SNX19 PAIP2B TMSB4X ANGEL2 MEF2D MRC2 ZNF324 VPS41
VPS45 UTP25 ZNF35 HTATIP2 PHTF2 CDNF RACGAP1 CBLL1 POT1 MAML3 ZFP91 GPR155 NBPF10 PAK1 MYO1F ELAC1 LRRC39 PPP1R12B ODF2L EHMT1 USP38 FEM1B ZNF425 SEC22A GPC2
CYLD TMEM161B WLS IRAK4 DENND6A PABIR2 RPS26 RAD9B SGPP2 RNF32 MTHFR DNM3 ASH1L CASP2 UBXN7 TASOR AMMECR1 UHMK1 RBM43 KLHL15 ATP7A CBX5 H2BC11 ACAP2 PRKAR2B
OSGIN2 ATRIP PIGX TRAPPC10 ZNF410 CNOT4 ZNF148 PIP4P2 CA11 PDIK1L RNF41 SMARCC2 ARHGAP31 RASGRP1 POGZ MCTS1 BTBD9 PIP5K1A CCNT1 CHAC1 HCFC2 EXO1 EFCAB14 ZBTB1 SLC41A1
IL20RB ZNF671 CYBC1 TAF2 DYNLT2B CACYBP DRC9 KDM5C EXOC4 CSRNP2 SCARF1 INTS3 CEP41 FANCI MCM6 LRCH4 LRRC24 GOLGA8H WNT4 BOC HLA-DMB CFAP20DC TRIM6 MINDY4 CTSF
EPHA4 CD200R1 SLC4A8 IL9R TMEM178B PRPH COL1A2 DOCK2 CCDC73 ANKRD33B KCNMA1 ARHGAP25 DACT3 PLA2G4A ROR2 SLC8A1 TMEM121B PGM5 GALNT5 NLRP11 CD38 FLACC1 ANK1 DNAH11 P4HTM
CFAP54 DERL3 CYRIA NMNAT2 B3GALT4 PARM1 NRROS CLEC11A BGLAP CCBE1 CCL2 PLXDC1 ADAM32 MAP3K7CL NAPSA RASL10A INHBA MALL FEZ1 ACTL10 SVEP1 TNFSF13B TMEM238 LEF1 RUNX2
C1QL4 SPARCL1 SYCE1L AP3B2 LEKR1 RAB38 SLC1A1 SLC1A3 PCDHGA9 LRRC75A SNAP47 MAP3K5 MSL2 ZNF557 WDR54 MFAP3 CD44 HERPUD2 ZNF398 CRCP H4C15 GNB4 CBX6 SMKR1 NAIF1
NOTCH2 NCOA1 DOK1 LRRC34 DYRK2 ASF1B AP5B1 RFX2 OCIAD1 CKAP2L ZFP41 CAVIN4 GPATCH2 TRAPPC2 ANKRD34A TRAPPC14 FOXJ3 ZNF532 FMC1-LUC7L2 ZBED5 CHIC1 NOTCH1 MLLT11 SLC30A4 ALG6
ATP2B4 IQUB MTPN TAF1L MOSPD2 ZNF837 PXDN CHD3 AP4E1 CLINT1 CSNK1E ATP6V0A2 P2RY11 ERMAP IRF7 NDUFAF1 NSRP1 ZNF41 FKTN MSTO1 RNF14 NPR3 ZDHHC13 ATXN7L2 ANKRD31
ZNF678 NUCKS1 THSD1 INCENP IFNAR1 HERC3 GORAB GALNT7 ASB6 DNAJC27 FYTTD1 SLC25A40 TMEM39B CIZ1 FAM228B PMVK OTUD6B SPRTN TRAF5 KCTD10 KLHL28 FZD2 ZNF497 APH1B NUMBL
IFT46 INPP4A VAMP2 NDOR1 ZSWIM4 TFAP2A ZC3H10 WDR26 PEA15 H4C14 SUZ12 EVI2A MACROD2 CEND1 ADAM12 KLHDC1 KCNJ5-AS1 PFN4 AFF3 HLA-DOB CDK20 OCIAD2 GABRR2 RAB40A CYP2R1
DACT1 TFAP2C DUSP23 MBOAT1 CHRM4 NNMT PADI2 NSG1 MSANTD1 FILIP1 ADAMTS12 FGF7 GPRIN3 COL15A1 OBSCN-AS1 PLPP2 TRPV6 MYOM2 KIAA0408 DAPP1 CLSTN2 P4HA3 VEPH1 PKD1L1 HES7
ZNF467 HAVCR2 EFNA5 FGF22 NECAB1 ZACN ABCC9 ZNF287 MYT1L NRN1 ATP13A4 RAB41 ZFP28 COX6B2 HOXC4 CXCL12 ACP3 MIP ZFP3 PP2D1 SAMD12 SAMD9L TSPAN2 NEURL1 BNC2
YPEL4 ZNF726 ELFN2 IRX5 RBM12B TEX30 TMEM209 DCUN1D1 GK5 BPGM ZNF865 SPDYE2B VPS8 PIP5KL1 TRIM69 METTL25B NOTCH2NLA LRRC8C DEGS1 UBLCP1 ZBTB35 LEPR CITED2 SCRN3 L2HGDH
SCLT1 BRICD5 OGA ZGRF1 MCUB POLA2 PAPLN SLAIN2 TRIT1 ANKLE2 KIF24 TMEM168 KIF2A C5orf34 BNIPL KCNE2 NSD2 NFKBID IQCC POU6F1 RTL8A FMNL3 IL16 ZNF280C MMGT1
C8orf58 NBPF11 TRAF3 RTN3 PRKAG2 NEK7 MAN1A2 LRRK1 POLR3C ORAI2 FBXO24 MATN1 C4orf33 POU2F2 FADD POLK TECPR1 SNUPN OCLM CHST11 PHF6 TTF1 TSC22D4 MID1IP1 USP19
PWWP2A WIZ SSPN PNPLA8 SPDYE2 STAG2 HSPE1-MOB4 IQCE RALBP1 PDCD6IP PAK6 RBM27 TRIM56 SYNJ1 FBXL17 LRR1 HSF2BP ZNF800 TYW2 NSD3 DNAH10 LDHB ADGRL1 CEP135 ASIC3
DDIAS ZBTB25 DNAAF10 TBC1D15 YBEY UBE3C ATRX FBXO34 PTPN13 PURA TNPO1 FIGNL1 PDE6D SENP1 MTA2 HLCS NABP2 SPDL1 MCF2L2 TUBGCP5 POGK TIGD5 KDM4A DHX29 SLC13A4
GDF11 ZNF527 YAF2 TPGS1 COXFA4L2 SIDT1 LPAR1 COL14A1 RAB33A FLRT2 PTHLH LINC02901 ZYG11A PTPN22 SPATA9 SFRP1 LRRK2 THBD HOXD8 UGT8 RIMS2 SLC9B1 CUX2 P2RX7 JHY
ZNF470 ZNF474 PRKG1 RNF32-DT GALNT14 ADA2 CECR2 FOXO6 LANCL3 NLRP2 MAFA HOXB3 ST8SIA4 FGF5 NPB LONRF2 MCOLN3 ACVRL1 GNAO1 H3C13 SEMA5A ZNF239 COL8A1 ZNF717 CACNA1A
CCL5 ADTRP PKP1 ZNF665 XDH H2AC12 HEATR4 LRRTM2 RYR1 LRGUK PTTG2 PCDHB11 IL7R TOX2 CDKL2 LY6K ANO1 HOXC10 RTL6 CCDC78 DYRK1A IGHMBP2 FAF2 GTF2A1 CEP164
CREBZF STRN POLR1F FAM114A2 TRAFD1 ULBP1 DOCK11 FBXO42 SYTL3 CCDC91 IFI27 RBM14-RBM4 TBC1D31 SCNM1 MAP6D1 ZNF623 RIT1 ATAD5 TCF19 ZNF510 CCDC14 MAP2K7 PRKAG1 INPP5K TCEANC2
TATDN3 ZNF107 ZNF740 CLK2 DNAL1 NLGN3 RGS2 BAZ2B SKIC3 DERL1 ARMC10 LHX4 FBF1 KRI1 ALG10 PTCD2 PFKP FEM1A PEX1 ANKRD13D PSMD2 ZNF783 CFAP44 YWHAZ IL11RA
PPP2R2A GOLM1 METTL2B BICD1 CRAMP1 NIM1K ZNF766 SPDYE3 ZNF641 ZNF586 TSC22D3 INPP5E JAZF1 TAF5L POM121C NR4A2 PRKX PARVB PGBD4 CAND2 IFI27L2 SGO1 TMEM232 STAMBPL1 CSNK1A1
MEF2A ABI3BP CC2D1B STIMATE-MUSTN1 MCTP1 SLC35A5 TXNDC16 EDEM3 EPHB2 MUS81 KMT5A BNIP2 ZNF395 TPCN2 ARHGAP23 XYLT1 CENPU DLG2 SYCE2 ZXDA ENOX2 EXOC8 HSFX2 SRRM1 RAF1
DUT NBPF14 FANCB TMEM79 ANKIB1 TAGLN2 MPP2 SKA2 PPP6R3 ZNF302 DLEC1 EVI2B SYT5 CNRIP1 INSYN2B ERG MYO15A SIGLEC10 LRRC4 DNAAF11 RASL11B PLCL1 ITGA11 IL3RA CRISPLD1
PRDM5 C8orf88 LRRN2 FAM209A CD53 GNA15 APBA1 CCDC3 MCIDAS KEL CYP46A1 CYBB SH2D3C H2AC25 MLC1 SLC8A2 NCAM1 SYTL5 PARP15 GRIK1 RARRES1 CD226 FLT1 RYR2 GRPR
SDK2 MRC1 PTGS2 FAM106A STC1 PCDH7 LINC01619 OLFM1 PAX9 CXXC4 SLC16A14 H2AC16 SACK1E MYL11 CD96 SIX2 RNF152 COL10A1 GAS1 ARHGAP6 SLPI ULBP2 S1PR1 DTX1 CFAP43
PACSIN1 ZNF681 RNF182 RUBCNL RASD2 DOK7 FPGT-TNNI3K MGAM GBP4 CACNA2D1 MPIG6B CYB5R5 STXBP1 UBL4A KAT6A SLC44A2 UBR7 CBX7 LPAR2 FSTL1 KIFAP3 ZNF26 CDC7 TNK2 ATP13A3
CMTM1 RASA2 HNRNPUL2 EXOC5 CD160 IFT80 ASB8 SIN3B CREBRF ZNF571 HYI CMTR2 DSTYK MAP3K20 HLTF AZIN1 NLRC4 ABCE1 HNRNPUL2-BSCL2 DNAAF8 LIN9 ZNF354A NUDCD3 CCM2 CARF
LBH SLCO3A1 RCOR3 VAMP7 R3HDM2 IL23A HDAC7 GTPBP8 CAD LYRM2 LIAT1 FAM89B UBE2Q1 PPP4R1L KCTD12 UPF3B AMOTL1 SPTY2D1 NAA15 MEF2C CEP350 CYP27B1 TMEM65 ZNF175 ZZEF1
SEMA4D ZBTB43 OSCP1 KCTD18 CTDSPL2 INTS7 ZNF354C ARL16 PYROXD1 RASA1 PRPF18 SPIN4 PLP2 CDC40 LAMA4 KPNA4 ZBTB6 TMEM260 BAZ2A DNASE1L2 OBSCN TRMT10B CDYL TMEM218 HSPA6
TBCCD1 TLE3 OAZ3 APBA3 SBNO2 SCAI OGDH UTP11 NCAPG2 TOPBP1 MARVELD1 CHTF8 VCPKMT HMGN5 PABIR3 SF3B4 MFSD6 TET2 CBL SH3BGRL ZNF45 DDX11 C22orf46P CD99L2 MYO5A
TOGARAM2 TOR1A ZNF558 GLYR1 VBP1 AKT3 PTPN11 BCAN TTBK2 FRYL ELK1 PMEPA1 ZBED6 LAGE3 ZNF76 CCDC112 TP53BP2 POP1 KLHL42 UNC5C SHANK1 MGP C11orf42 ABLIM2 CYTH4
LYPD1 H1-3 LHX2 GDPD2 ACSBG2 GADD45G LRRC15 KLK14 PCDH10 PCDH18 TTC9B H4C1 CEP15 DNAI7 KCNK9 ZNF365 C22orf15 EDNRB MCF2 MAPK10 PRRX1 JPH2 IGSF11 ABCD2 BIN2
CLEC2B STK32B IKBKE-AS1 LXN ST8SIA5 NRXN3 LGI4 KCNIP3 SHISA7 B3GALNT1 ABCG4 NCKAP1L HAS2 CXCL3 SUSD4 HLA-DPB1 MUC5B NUP210L ARK2C IPCEF1 GFRA1 ANOS1 CAPN14 SERTAD4 FCGR2A
HLA-DRA STYK1 SLAMF7 SEMA3D PIWIL4 DISP3 LRRN4CL RGMA PTPN7 APBB1IP PCF11 BICRA KMT2E KICS2 ENSA CRTC2 WDR31 ZNF273 NAPEPLD APC IQGAP1 TNC DHX15 SRFBP1 ARHGEF4
CARS1 RFTN2 ABHD11 SLC43A3 RNF115 HMGN2 SUGP2 RFX5 SLX4 EHD3 PRKACB ANKRD24 KANSL2 IFI16 TBX19 SLC7A8 YEATS2 AMIGO2 TCAP PRSS27 GLIPR2 TRANK1 RAPGEF1 ARPC3 ARL6
CFAP206 CEP85L PELI2 GDI1 TM2D1 CLBA1 HAUS3 FHIP1B HDGFL3 LRRC7 NUB1 MED13L HSFX1 GOLGA8IP HSD17B6 TMPO RASA3 ZCRB1 FMO4 TNPO3 PGK1 CPLANE2 CLASP2 CHTOP LINS1
SLC71A3P ZNF383 PRSS12 ATF6 DNAJC25-GNG10 MIGA2 ACTR6 SH2B2 CCSAP MEPCE SOX15 TMX1 RPAP3 DAZAP2 DLD STK10 AQP1 ZNF93 DNAJC13 ARHGAP10 HP1BP3 SLIT1 GIGYF1 SMC2 OAZ2
MTRR ETFRF1 FEM1C RASGRP3 TMEM86A API5 IER2 B3GALT6 TMEM106C FAM168A CDK9 ZNF654 INPP5B HDAC9 FKBP11 RECQL RYR3 PRICKLE1 SMC1A GEN1 FRMD4A TENT4A ZWILCH ANXA1 FOXJ2
ZNF530 ARHGEF10 UNC119 PHKG1 ZNF778 SGSM3 EPRS1 SHOX2 EIF4E3 ARK2N THAP7 PBRM1 CERT1 ZNF785 MTMR1 WDR24 ZNF699 BUD31 SMG9 MMS22L ZNF81 LLPH NFATC1 DENND4B LNPK
DENND1B KIF5C FOXD2 IKBKB CCDC191 MED22 NR1D2 CAMK1D C9orf43 DDX20 TAF6L ZRANB2 MBD1 CFAP45 SP4 IFI27L1 H2BC26 ZNF418 WDR17 CD247 LYPD5 RGS9 H1-5 AFF2 PDPN
PLAC9 VAV1 TG HLA-DQA1 IL1B KCNN3 ISLR CYS1 TAF7L ENOX1 CYSLTR1 GUCY1B1 TNF EFCAB6 GP6 TPRG1 CCN3 SULF1 LRRC4B EBF1 KRT13 HCAR2 KCNJ13 LRTM3 NCKAP5
ZNF311 SNHG28 TXK PITX2 CD33 EYA2 FXYD6 HOXB6 HOXB4 FLT4 SCIN SGCD VEGFC IL18R1 PRDM8 BDNF JCHAIN CYP26A1 HLA-DRB5 NUDT11 KCNE4 SHISA2 TNFRSF8 ADAMTSL1 ARSJ
TAL2 MIR9-1HG FAM131B SLC35G5 PRELP LYPD6B ANKRD22 CELF4 SACK1A ZSCAN5B PLEK RBM11 LILRA6 CCDC110 NTRK1 P2RY1 ERBB4 IL12RB2 FAM124A ARHGEF33 CDK5R2 GARIN5A GPR85 ALOX5 BDKRB2
C1ORF134 GPR37 AK5 GBP5 ERVW-1 TSPYL5 DENND2A ZNF521 PRKCB IRAG2 TAPT1 GYPC CHMP7 PGAP4 MOB3A CAPS2 ZNF688 MSN KLHL20 MACIR

Set: hepg2
Human hepatocellular carcinoma, established from the tumor tissue of a 15-year-old argentine boy with hepatocellular carcinoma in 1975. (BRENDA Tissue and Enzyme Source Ontology, BTO_0000599)
